Organism: Arabidopsis thaliana
Source: AGRIS AtRegNet (part 6 of 6)

DAP-seq targets, PMID 27203113, continued:
AT1G76620, AT3G25090, AT4G22860, AT5G24570, RALFL3, AT2G39910, OFP6, AT3G15890, AT2G35738, AT3G44800, AT2G36916, ABCG39, AT2G28590, AT3G46300, AT1G32190, IDL3, AT1G63290, AT3G53950, AT2G31345, MIR159a, SK6, AT4G08695, AT3G32115, AT2G31800, AT1G09250,
PLC1, GPP1, AT3G15380, AT3G54830, TBL36, HB22, NAC032, PDLP1, ARAD1, AT3G60935, MPL1, AT5G14720, AT1G73200, AT5G33715, AT3G16210, AL1, AT5G32410, AT1G70280, GLR2.2, GATA26, AT2G22426, BRI1, FLP, SINAT2, ATPXG2,
AtMT4b, AT1G56670, PUM9, AT3G04330, AT4G23120, AT5G26345, AT5G64220, EMB506, TEJ, CPK29, SYP61, AT4G01340, AT1G77525, AT3G22800, AT5G01020, AT1G50590, AT1G24130, AT5G45116, AT3G46350, AT2G40910, AT5G18920, AT5G42250, AT1G12380, AT2G18630, PUT5,
AT2G47120, AT5G11325, AT5G67140, FHL, PHYE, AT3G57780, AT3G16660, AT5G03990, ZTL, AT2G05030, NAC067, DMT2, AT3G05770, AT3G07870, AT5G48660, AT5G22440, DIN11, AT2G18530, AT5G07360, AT3G26800, AT2G30820, MIR169e, AT3G56540, chx28, FIM1,
cdc2cAt, AT2G10820, AT5G53930, AT5G65980, AT3G62070, MIR166a, SYP81, PFK5, PMEPCRF, AT1G41820, ACR4, XPO1B, PER64, AT2G32190, AT3G49350, PDE149, AT5G60610, BZS1, emb1427, ZIP8, WAK1, AT3G48710, AT5G14680, PUB4, AT3G14560,
GRF1, TPS8, AT5G38690, UBC8, AT2G22900, AT4G15590, AT1G14430, CRU3, LCBK1, AT5G41130, BIK1, AT1G14260, FRA1, AT2G01800, RGS1, AT2G03937, AT5G14210, MYB32, AT3G29120, AT1G64540, RTV1, TEM1, AGL104, AT5G02920, AT1G33607,
AT2G40630, AT4G12580, IDD1, COB, AT1G51745, AT3G29255, WRNEXO, AT3G03590, AT5G56050, RALFL20, AT3G06620, AT3G59680, MSS3, DFL1, AT3G18779, AT4G28100, IRE1A, bZIP19, AT3G57800, AT1G79020, AT5G35605, AT2G26470, KUP6, AT3G57930, AT2G38070,
MIR396a, ATL3, GOS11, RHA1B, DDI1, AT2G39960, AT4G01460, TIC55-II, AT3G28190, AT1G26940, AT1G51870, AT1G42390, AT1G04430, AT4G07320, GolS2, AtCDC48B, ATHM2, HSP17.6II, AT5G03890, AT3G19055, AT3G12620, AT5G14920, DJ1A, AT2G41710, AT5G01250,
NAC090, AT1G02040, EXPA12, ABCG34, AT1G60995, AT2G36950, NPQ7, AT1G10640, AT1G61320, AGL39, AT5G26320, AT3G43740, MES10, PSY1R, AT2G23520, AT1G53430, AT3G60510, AT3G20920, AT1G51000, AT1G69587, LCR13, AT1G63870, AT3G45810, AT5G61560, AT5G22270,
AT2G07300, 4CL8, LPR2, AT5G26830, AT1G56612, AT3G29739, NIP6;1, SCL33, GHS1, FLK, AT4G22592, SNRK2.2, SVL5, PP2-B7, AT5G56990, AT1G56130, AT3G11773, SPX1, AT1G11860, AT2G02640, AT4G23470, AT5G54300, AT5G48370, AT1G27570, AT4G31320,
SNRK2.9, PUR5, AT5G34560, AT4G15260, AT1G50660, AT3G07320, AT4G20230, AT3G54500, AT2G40770, AT2G20210, AT4G15242, AT3G25190, AT5G09450, AT5G44495, AT4G06632, AT1G35513, AT4G30400, MPK17, AT5G13140, UTR2, AT4G26130, AT2G27790, ATRZ-1A, NRPE7, AT2G39630,
AT5G61090, AT5G50150, AT4G09890, DAR2, AT3G17490, XTH13, AT3G19330, AT1G18460, EXT6, AT3G20730, AT1G61840, AT2G06822, RRF, AT5G43790, NPR3, DEAR2, AT3G18470, SSP, AT2G24696, AT4G36440, FLS6, QWRF2, TRM4, AT5G09800, GLR1.3,
AT1G21800, AT5G33432, AT3G47150, TRP1, XERICO, AT5G39850, CRK30, AT4G16563, AT5G05200, GAUT7, MYB115, AT2G27140, CA1, AT5G33370, AT2G45630, AT2G27420, AT1G36300, BRL2, AT1G26773, KNAT3, UVR8, AT4G05510, AT5G52270, AT1G07100, AT5G14390,
ENODL9, TOC1, AT3G58060, AT4G35370, AT1G48830, SAY1, HB-2, LBD1, AT5G06750, AT3G42570, MTHFR2, AT2G19802, KCO3, AT3G63450, AT5G24600, AT4G13030, AT3G19085, NIP4;2, SQE2, AT1G61930, AT5G28237, PRHA, SPL15, TBL8, AT5G23460,
SNAP29, RS31, PME5, AT2G19700, GASA5, AT5G01660, AT4G29103, SHR, AT4G30600, AT5G23400, AT1G64920, AT1G54700, ARG1, AT5G39880, AT5G35603, AT3G14970, AT3G28695, U3B, AT3G57640, ATTPPA, ACR11, AT5G44080, ABF3, AT5G35180, AT4G10440,
AT3G54880, HB20, mSFC1, RVE2, AT5G45760, TPR16, AT5G42200, EXL4, AT5G41765, UGT73B1, GC1, AT5G45620, RR3, AT2G05420, AT3G43780, AT5G25210, AT2G02620, XTH7, AT3G12880, AT3G43670, SGT1A, AT2G22610, PPa5, AT3G29050, SPI,
GLN1;4, AT1G79620, AT1G69250, AT2G16420, FC1, NGA4, AT5G25770, scpl31, BIP1, AT2G43120, CRK2, MPPalpha, AT5G20820, AT3G07290, AT5G34834, AT5G52820, AT4G37483, AT5G55950, AT1G43665, AT1G05280, KMS2, AT1G55070, AT5G56380, AT1G63320, PME38,
TRM8, AT4G36750, AT1G75388, AT5G23170, AT1G11370, AT1G22700, AT5G55896, AT1G53023, AT5G63930, AT4G15165, AT1G31258, AT1G73660, AT3G19250, AT5G03668, AT1G71110, PPI2, WOX8, AT3G25577, MAP65-9, AT1G07550, GH9B18, AT1G54410, BGLU19, EXO84B, LCR34,
AT1G18090, AT2G34655, AT4G15660, AT1G43310, HIR2, CTEXP, AT2G22180, AT1G61353, ACLA-1, AT3G14200, PSAD-1, AT3G15260, SVB, AT2G07030, BLH7, AT4G24780, IPK1, AT1G52565, AT3G23960, AT4G10265, MEF14, SPS1, AT4G36640, RIP4, NSH5,
PEI1, ARI8, AT2G28085, TBL28, AT3G01690, RIC6, AT3G18180, ARLA1B, AT4G35985, AT4G38760, AT3G23175, AT3G17265, AT1G32045, AT1G55964, AT2G04925, KCS8, AT3G26590, AT1G67880, SUC2, PES1, AT5G27238, AT2G24880, AT3G49400, AT4G29735, AT2G40440,
AT2G43730, DRIP2, DGD1, CLPB4, AT2G07788, AT4G24565, THX, AT3G43832, AT4G31000, PP2-A14, AT1G71060, AT1G43883, AT3G57000, IMB1, SOS3, AT2G27285, AT2G37100, AT2G27310, FAB1C, AT1G23205, AT2G14835, AT5G42470, AT4G12334, AT4G05060, AT5G64401,
PAB5, AT1G05640, AT3G20898, AT1G75710, AT1G80940, RABG3E, AT1G62045, AT2G38370, AT4G37608, SHS1, ACR8, AT3G58920, AT2G17880, AT1G21420, YUC9, MIR169l, AT1G76600, AT5G07970, AT3G03855, AT4G06612, AT2G40390, AT5G57126, AT4G15650, AT4G33380, MYB58,
AT1G63205, AT3G44091, PRA1.H, AO1, AT5G03460, AT5G15670, AT1G16680, AT4G37295, TRM30, BPEp, AT1G51300, AT1G51810, AT4G08230, STT3A, PP2-A15, AT1G57650, AT3G52920, AT4G30820, AT1G28120, AT-P4H-1, AT5G44630, LBD35, AT4G00780, AT1G09280, NAC6,
ABCB15, UNE2, SHOC1, AT3G59320, AT4G15630, AT2G04280, FLA16, AT3G13225, AT1G77600, XTH16, NRPB6A, AT2G11600, AT1G21810, TPS11, AT2G39950, IAA15, AT4G39690, XTH4, RHA3B, PID2, AT4G39880, AT4G00320, FAH2, BBX8, FIP1,
DWA3, AT2G34510, MBF1C, AT1G64850, AT3G05525, WOX5, SNL2, AT1G33440, AT2G02490, AT3G15610, CRR3, AT5G38570, AT2G13840, KAC1, AT2G33180, AT3G50800, AT1G60890, GUT15, AAC1, THY-1, AT1G61900, AT5G63190, TBL43, AT3G28430, AUG2,
AT3G11500, AT3G33076, MYB77, AT2G40430, AT3G14120, AT1G36732, AT2G39750, JRG21, AT1G50760, NPR4, AT2G27610, AT2G06280, PUM7, DI19, RABA2D, AT5G38760, G2484-1, AT1G34530, NPG1, AT1G73530, LBD15, AT4G06536, AT5G06560, AT3G60320, AT1G56230,
CYCD4;1, AT4G22560, AT4G02860, AT1G11380, MKK4, AT3G24150, MES11, AT5G62900, 3BETAHSD/D2, AT5G52280, CNGC1, UMAMIT41, AT2G42110, RIN4, LSH7, AT3G52748, CER3, COI1, NAC097, AT2G15610, AT3G33004, AT1G72800, AT1G51340, AT3G52700, HDA9,
AT1G69580, AT1G13470, KCS5, IDD2, AT2G19970, AT4G08640, HLL, RCI2A, CHR1, AT2G45300, AT1G61980, AT4G19160, THO2, AT2G17930, FUT5, AT5G14230, AT4G35240, ERF104, AT1G36922, AT1G80140, AT4G19590, AT5G21110, AT4G37570, AT2G06420, AT4G07390,
U3D, AT4G12100, AT5G65320, CER10, AT5G04350, LCR84, AT3G42621, AT1G02150, AT3G42727, PP2-A10, AT1G79470, AT2G24470, HB31, AT1G14930, AT5G25490, scpl39, AT1G71000, DPMS3, AT1G66020, AT5G54790, AT2G03180, UGT71B5, XIC, GSL05, AT1G23620,
EBP, AT1G72490, AT3G43722, AT3G18230, IAA18, AT2G07310, AT5G44170, RAB7A, AT1G36960, AT2G43371, AT4G08875, GSL11, HB-12, SGF29a, AT3G20800, AT5G23380, AT1G78810, OFP5, TBL41, AT2G48030, AT2G06560, AT2G23440, AT3G54270, AT2G21905, KNU,
AT5G65180, VAMP711, AT3G04010, CRK14, AT2G26120, AT4G17765, AGL6, AT5G28500, LECRKA4.2, ATCHR12, AT5G47740, AT5G55840, AT1G36510, AT3G56210, AT3G42830, DUR, AT4G13505, AT3G43150, AT4G16451, ACT11, AT2G10450, CDPK9, AT5G35334, RALFL33, SADHU5-2,
AT3G61670, SP1L5, AT5G64550, AT2G29790, FMO GS-OX4, AT5G28525, OHP2, GNC, AT1G03457, AT3G15760, AT5G24080, AT5G51680, AT1G14040, AT3G61690, AT5G51105, AT2G04795, AT1G51570, ACL, AT5G61490, AT3G50808, DCP5-L, TKI1, AT2G41830, AT4G13992, AT3G17110,
GT-1, CPSF160, TRM25, AT5G59210, AT5G60750, AT2G25380, JAR1, SAG101, AT4G33040, AT2G24330, MAP2B, ROD1, AT5G55770, AT5G63040, AT2G25910, AT2G12780, CHX9, AT5G25625, A/N-InvD, AT1G78860, MSH1, AT2G30540, SDG29, AT5G09463, AT4G19452,
AT3G33103, AT3G21130, AT2G18193, AT1G66650, EIL3, TLP-3, PP2AA3, AT1G30350, AT1G58055, AT4G18630, AT4G09644, NUFIP, MIR169n, AT3G32036, LCR6, AT5G38000, FTSZ2-2, MEE13, AT1G33470, AT1G33530, AT5G40690, AT3G23085, AT5G20800, AT5G57391, AT5G28523,
PREP1, AT4G29770, AT4G19110, AT4G08690, AT3G47140, AT5G39471, AT1G56630, AT2G30090, AT3G55470, AT2G03110, AT2G28770, AT4G09130, AT5G40000, DGAT3, AT2G10735, AT1G45010, AT2G22650, AT3G26750, UGD3, AT4G17565, AT5G43410, AT1G80510, PDIL2-3, AT3G27090, PFN2,
GDPD5, AT4G33985, AT3G08600, AT3G50320, AT3G23170, AT3G58310, ETO1, GSTU24, LNG1, AT2G07521, CYL1, AT5G40130, EXO, WRI4, AT1G54620, ABCG14, AT4G33390, MIR156e, AT2G20030, AT5G12190, AT5G58950, NAP12, AT4G37810, AT3G09980, AT2G29590,
AT3G13525, AT4G20190, VPS35C, AT1G58110, AT4G14368, AT1G10400, AT3G09430, AT5G57580, PAL4, AT4G15150, AT4G19950, AT1G70010, PUB26, AT1G67700, AT1G35330, AT5G65220, TBL14, AT3G23770, AT1G30080, AT1G11700, AT3G21945, AT1G04645, SNC4, CRCK1, PGDH,
AT4G12810, AT3G13120, AT5G26260, G3Pp5, AT1G20500, AT2G12860, AT4G13442, PUM13, SYTB, AT2G11350, AT1G72890, AT4G05582, CGL1, AT1G61097, AT1G77460, BGLU42, AT5G50460, MAP65-4, AT2G12320, CHLI1, AT4G04655, AT5G26220, DIN2, SCPL32, AT1G47595,
RAD51C, AT5G39240, AT1G49590, RBL14, GLN1;5, ICE1, ADNT1, AT3G48420, CLPP3, AT3G28330, AT2G05260, AT4G06508, KCS20, ECT2, AT4G04680, WOX1, CYP71B8, RE2, AT1G64150, AT3G55310, AT3G32031, AT5G32605, UCC2, AT3G23245, AT5G22920,
AT2G41450, AT5G48710, AT1G47380, AT5G49920, FRK1, MIPS3, AT2G32320, AT5G08139, PRK6, ADS1, AT3G50030, AT1G60230, AT1G71760, AT1G26950, DML3, AT4G21920, ERF12, ETR2, AT1G23030, AT1G16510, AT2G38950, BSK2, AT4G02733, MYB98, AT4G05500,
AT3G53490, AT2G19840, AT5G09880, AT1G49610, AT1G18720, AT5G54780, LRL1, AT5G18500, AT2G14980, PAP18, MES7, AT4G15990, AT4G06477, AT1G66890, AT2G28490, EDL1, AT1G80360, AT1G69360, AT3G45446, SGP2, AT2G24240, AT4G16748, AT2G15360, AT2G48080, ALDH3H1,
AT5G51560, DBE1, AT3G01660, DAZ1, AT2G28130, AT3G02880, ELC-Like, AT1G60010, MAPKKK15, AT2G18196, AT1G78280, AT3G08680, FD3, AT3G05910, PIP5K3, AT4G38030, MBD13, KELP, AT3G24480, AT3G23633, IQD19, AT4G17780, ATCRT1, RBP47C, AT1G14650,
AT3G66652, AT2G06500, AT3G42796, PARP1, CAND1, RIPK, AAPT2, MYB73, AT5G62890, CNX1, SP1L1, MES1, AT2G16460, IRX9, TMN6, AT1G54890, AT5G12410, AT5G51620, RIP1, AT5G65760, AT1G74730, CNGC3, AT1G22065, AT3G25790, AT1G29951,
CES, MIR172c, ASG8, AT4G07583, SUMO5, AT1G55100, AT5G16880, BBX16, AT5G40348, AT3G54680, AT1G67250, AT3G09975, AT4G35840, AT1G01630, AT4G17505, AT4G05470, AT3G42130, HVA22D, NTRC, AT3G27590, PAH1, LOG5, AT2G13760, DAG1, KEA6,
HDG10, AT1G29560, AT3G24535, PHB3, AT5G58410, AT5G35926, AT5G65480, AT2G38780, BAG2, MTO1, CSLA11, AT2G16050, scpl10, AT1G53035, AT2G06165, CAT4, AT1G62030, AT2G40820, XRN4, AT3G31810, AT3G10986, AT5G22340, AT4G02800, PFK7, DiT2.2,
AT1G65180, AT2G41705, AT4G21902, AT2G28460, MIR390a, CYCP4;1, AT2G28310, AT2G07750, AT3G14205, AT3G11560, AT3G05858, AT3G11310, PLC5, EMB1444, AT1G46840, AT4G03827, AT5G01700, AT4G34500, FTIP1, AT2G04220, AT4G04460, AT1G63960, AT2G30050, ESM1, SEOa,
BGAL17, AT1G67510, AT1G20070, AT1G04684, HDG1, ALPHA DOX2, AT1G62550, CSN5B, DIR6, DREB2A, MYB53, FER3, SP1L2, MIR393b, ERD3, PFD3, GRXC1, TSO1, SDR5, ABCA6, AT3G43833, GATA3, MKS1, RHS17, AT1G23560,
AT2G40050, AT2G33620, AT3G25990, HDA18, MIR781a, E2F3, TOM20-3, AT5G25960, ECT8, AT4G14250, BG3, AT3G29820, AT1G59800, ATN1, RTFL4, scpl18, AT3G45210, MYB23, LOL1, AT4G19360, TIP1;3, AT1G63855, AT5G51320, AT1G23450, RABG3d,
AT1G01500, AT5G46645, AT1G19230, AT5G63905, CAMBP25, PGL4, AT5G52840, ESL1, AT1G48195, AT3G42120, AT2G27160, AT4G23350, AT3G60680, AT4G09440, AT3G21770, AT1G21065, AT3G47070, SNOR77, TCH2, AT1G50140, UBC2, AT4G33170, AT5G61290, CYP86A1, AT5G25415,
AT2G16367, AT2G37930, CSD1, AT2G39500, AT5G49060, AT1G15650, ARI7, CIPK15, VHA-A3, AT5G12070, TT10, AT1G70780, AT3G01980, AT4G13600, HK1, AT3G43640, AT3G58720, GASA3, AT4G34810, AT1G31990, AT1G47265, AT3G30170, AT1G80030, MES6, AT3G31365,
RPS17, AT5G05140, GPK1, AT5G66455, MUS81, RLP23, AT2G17740, AT5G49250, LOH2, AT1G45150, AT1G21530, AT1G70220, UGLYAH, AT5G23830, AT2G43530, PUB29, AT2G17477, AT5G65575, AT3G27900, NPH3, AT1G79780, MEE21, KEA4, AT2G29320, SZF1,
NAP, BGLU7, UGT78D3, PEX22, AT3G42316, AT4G00270, KRP6, AT2G16015, AT3G59110, FD, AT4G21660, AT1G03050, AT1G11112, CRF8, AT2G37130, AT5G49280, WRKY17, AT3G44935, AT3G01790, AT1G69450, AT3G50337, AT5G03445, AT2G40660, AT4G03090, GATA27,
AT1G75970, NAP7, AT1G77680, AT1G01490, KAN, AT5G66930, Erv1, UXS4, NRPD7, AT2G19796, AT5G19257, AT5G04210, AT2G19460, AT1G02490, AT1G70770, AT4G20210, AT1G21520, AT2G42490, HPL1, PKP-BETA1, ASPG1, AT1G71300, ANNAT7, AT2G21340, BGAL4,
SCPL9, AT2G28810, AT1G67310, AT3G59430, ATC, AT5G14880, AT1G76010, AT1G43145, XBAT35, OBP1, AT5G35375, ABCA3, BEE3, AT5G35780, NST-K1, AT4G20115, GYRB3, QUL2, AT1G46192, JAZ11, VRN2, AT5G20780, ENODL8, PPD5, CIPK21,
AT3G54070, AT1G62170, AT3G44093, PLDP1, AT5G35688, GRF6, AT3G45252, WOX2, AT4G13500, GA2OX8, NPC6, TT5, AT5G24165, AT3G22968, AT2G18540, Fes1C, AT3G12545, CNGC8, AT2G38100, AT1G74458, SK19, MIR158b, AT1G80450, AT5G21970, ABCG38,
RPN8A, NAI1, AT5G15040, AT1G47310, LPP2, AT5G27690, RHM3, CYCA2;1, AT1G43777, AT1G58230, AT1G52990, AT4G15830, AT1G04990, AT3G02468, SSL1, AT5G41140, ER, AT2G25430, CUL2, CYP71A14, AT1G48230, D6PKL1, AT4G39190, PUM4, AT5G24320,
ATPK7, AT1G30340, AT4G07967, ATSDI1, EXPA14, EIF4B1, AT1G60150, CNGC15, AT4G13330, AT3G56130, AT2G42170, AT1G30090, NRPA1, AT3G01490, AT1G11690, GulLO3, AT1G52342, AT3G17560, COL1, CYP86A7, UBP19, AT2G36140, AT2G01990, AFB5, AT5G33285,
AT3G48515, APK1A, AT3G28010, AT5G67020, LAS, WIP4, AT1G02360, AT1G75060, AT2G24761, SPA4, AT2G44304, AT4G01180, AT4G26120, AT5G49960, AT1G33070, AT2G37910, AT1G61270, AT5G16660, AT1G55950, U1A, ASE3, XIH, ALE1, AT3G05152, AT2G05890,
AT5G23430, ERF7, AT1G77932, MPK4, AT3G28925, AT2G10120, AT3G43250, AT4G06552, AT2G01560, AT1G31720, AT5G62550, AT3G49210, AIR1, PBC2, STY46, AT3G16851, AMY2, AT1G15320, AT4G39720, AT1G77260, AT4G26040, AT5G17410, P5CS1, PYL12, AT1G47317,
TGA3, AT5G40960, AT1G66060, CRK18, AT2G38590, BCAT4, CYP96A4, LHCB4.3, AT4G24790, AT3G20460, AT4G08107, AT5G43065, NEK5, RAN1, BCAT7, AT1G61760, AT3G29300, PHB7, AT1G28920, PSBP-1, AT1G29730, AT1G23150, AT5G24355, AT3G54780, SMT2,
AT2G42835, AT1G38416, AT4G22770, AT1G62950, AT2G37050, AT3G24518, AUR3, AT1G12450, SLY1, AT1G09580, AT3G50910, AT4G07336, AT4G09660, RD21A, CVP2, AT1G65295, AT3G59670, EXL7, AT1G06810, AT1G34904, GLU2, TDR1, PP2-A12, ATK1, LTP3,
AT3G13275, CSLA14, AT1G75230, AT2G24420, GONST1, AT2G46690, NF-YC7, AT1G69825, AT2G11880, AT2G42030, AT5G35610, AT1G21990, AT4G30970, AT5G04267, AT4G01895, AT5G18990, AT5G59840, ACA4, AT3G32980, NAC077, AT4G08096, AT1G48650, AT3G43352, AT1G26200, LTI78,
GAD, AT5G27820, AT1G61300, MYB37, NAC028, AT5G23100, TOM22-I, CYP71B19, AT3G22961, AT4G31230, ATMPK13, AT1G19086, HMT2, AT2G44798, AT3G22550, AGP25, AT3G25630, AT5G26330, AT4G24430, AT3G05760, AT5G01849, AT4G08869, AT2G21460, AT1G25570, RLP18,
AT1G23050, PKS1, AT3G02340, AT4G22580, AT1G34270, AT5G66650, NF-YA9, MIR395e, AT5G21100, JR1, AT1G11210, APR2, AT1G70581, PATL1, AT5G56061, AT4G31360, AT5G41180, AT1G68330, WRKY54, BOR4, AT5G12880, AT1G54320, AT1G06960, AT1G55550, AT2G24945,
HRB1, AT2G19440, AT3G06130, ALPHA-VPE, AT3G43730, AT2G12640, ROP2, VSR7, EBS, AT2G31390, AT5G04380, CCOAMT, AT3G17570, AT5G62030, AT3G29792, AT1G36910, AT1G68430, APM1, PP2-A1, AG, CHR11, AT3G28700, AT3G46360, AT4G31880, SWEET12,
AT3G33163, AT1G14710, AT5G23370, AT2G02205, AT2G41930, AT2G19572, AT3G52480, AT5G24460, AT5G19510, AT4G17390, AT4G34790, EDA18, AT3G28670, AT5G52760, AT4G36660, AT5G47900, WAK5, AT3G05320, CPK5, SS4, AT1G27921, AT4G39760, AT5G39910, AT5G53260, AT5G11460,
GA20OX1, MBR1, AT4G30350, AAE13, SAP130a, UVR3, BOR1, AT5G25102, WIP3, SRF5, AT1G07520, AT5G19485, AT1G14180, NAC062, AT1G64050, AT5G43620, AT2G03933, AT5G16567, GIS2, AT2G31990, ACA10, AT3G44950, AT3G30803, HSL1, AT2G06410,
PDLP7, AT5G44550, AT5G16740, AT4G08103, AT3G17190, AT3G57450, ZFP4, FTSZ2-1, AT5G50780, AT1G49800, RFR1, ARFA1D, AT1G36700, HB25, AT2G24990, NRPD4, AT5G52650, AT2G07550, EXO70C2, AT3G30582, ERL2, AT3G53550, AT4G31985, AT3G05050, TPR3,
AT4G39860, AT4G26880, SEH, AT3G53960, AT3G45285, AT1G49830, AT5G40980, AT1G23460, AT3G26760, HHP3, AT4G24050, AT3G51632, DRM1, UGE5, AT1G42470, AT2G18890, AT1G26690, PRXCB, CBL, ATHB13, AT2G10608, NAC069, BBX12, AT4G37100, OEP16-1,
AT5G09310, AT4G06538, SDE5, AT1G65240, AT4G10490, VOZ1, AT3G26100, AT2G06780, CRF1, RPK1, CPK24, AT1G24577, AT5G50090, AT4G04940, SD2-5, AT5G41810, AT2G05150, AT4G12140, AT3G30580, AT1G06980, AT1G13485, AT4G38930, SETH6, AT4G34170, CYCB3;1,
AT5G39430, AT3G15530, AT5G55670, AT1G15045, AT3G43990, ckl8, MYB2, AT2G47560, AT2G11820, AT5G42860, AT4G27595, APO4, AT3G61898, AT1G35461, AT3G17261, HAM4, AT5G55010, APS3, AT3G60490, RLP37, AT1G50880, WNK2, AT3G25597, AT2G10960, AGD2,
UPL1, KDTA, ABC4, AT5G40830, AT5G20885, AT3G56520, AT4G24060, AT4G11810, AT4G14301, AT2G44850, AT3G24490, AT5G07810, GH9B1, AT3G52561, RLP1, ZW9, AT5G28830, PIRL3, AT3G32130, AT1G67050, AT5G53830, AT5G62580, AT5G53900, AT3G62790, AT4G11040,
AT4G31110, AT2G39851, AT5G36300, AT4G21213, AT4G35150, RGTA2, ABF2, AT3G59640, AT2G05294, 3BETAHSD/D1, ABCB22, SHP2, AT5G28463, emb1027, AT1G06710, AT3G17500, HSI2, ASML2, AT2G07360, AT3G47610, DREB2C, AT3G24130, ERF3, MLO1, AT5G32690,
AT4G16935, AT3G27800, LRP1, OWL1, AT4G04290, AT5G66840, RABA1d, AT3G53065, AT1G48900, AT5G35339, TCX2, AT5G40545, AT1G72810, AT2G44600, AT1G43845, MEF21, RHB1A, AT3G23255, AT5G19850, TPR9, AT3G32160, AT5G37520, AT1G27210, AT5G49100, MIR169i,
SK42, AT1G65140, AT3G28840, AT1G72950, AT1G73600, AT5G38155, AT4G10925, AT5G57670, AT5G38980, RHL1, AT4G13955, TT7, AT4G03230, AT1G52610, AT4G32350, AT1G14820, AT2G27360, AT4G28380, AT2G39795, AT2G28320, AT1G02228, AT4G02410, AT5G27925, AT5G57840, AT5G45310,
AT5G18220, AT1G28060, AT5G23760, ROPGEF13, NRP1, AT3G43715, RAT5, AT5G51520, AT4G16447, XRCC2, AT5G13410, MAPR2, AT1G30060, AT2G24615, AT3G28153, RAN4, BGLU27, COR27, LAC1, MIR165a, AT1G22230, AT2G43490, AT2G26520, AT2G12440, AT2G42040,
MYA1, AT4G00200, RRP41, RHA2A, GAD4, AT1G76870, AT2G01023, AT2G35360, AT5G32875, AT1G36220, AT1G56480, AT1G14010, KCO2, ATBET12, CAB2, AT1G17430, AT3G33494, RR12, ALG10, AT3G10350, AIL5, AT1G30757, AT1G42740, HAT9, ERF38,
AT4G29610, AT2G35170, TIM10, AT3G59230, AT2G33175, AT5G28888, AT5G24740, SCL28, AT1G23510, AT5G46770, PERK5, APRL7, AT4G26580, AT1G60160, PUR2, AT3G01572, MSRB7, AT2G20170, AT4G08967, AT1G80540, PP2CA, AT2G31850, AT5G38393, AT3G49710, AT3G20640,
AT1G03920, AT3G50130, AT1G63300, DEG15, AT5G35690, BAM1, KEA2, AT2G34355, GATA13, LCV3, AT4G16090, AT2G21130, TUBG1, AT1G33330, PRP40A, AT1G53285, AT2G14290, PIT1, AT1G63730, AT2G10770, PDCB1, EMB3126, AT4G22620, NRPB5, AT1G55265,
AT4G15080, AT3G17740, NIG1, AT5G14860, PIN8, AT5G47860, AT3G10680, AT2G31490, AT3G03440, ACYB-2, RAP2.6, AT1G56660, HIS1-3, AT2G15730, AT2G03350, BON2, PLA2-ALPHA, AGC1.7, MAP70-5, AT1G56460, AT3G49230, U2A', LCR47, AT2G13115, VLN1,
CRC, WAVH1, AT3G16780, AT4G22730, ROPGEF14, NIP4;1, AT4G32600, NINJA, AT4G12180, AT2G36090, JMJ18, AT2G32520, HL, AT3G24216, bHLH093, AT1G09625, DPA, SYTD, AT5G11870, PRP40B, TH8, AT1G77910, TES, AT5G42210, CFIM-25,
ZIP1, CHIL, AT2G29360, BG_PPAP, AT1G26170, AT5G56745, IAA14, G6PD2, AT4G13120, AT1G32172, AT3G16070, AT1G57780, AT1G13000, AT2G11010, AT4G01670, AT5G44770, AT1G18950, AT4G39985, AT3G57500, MYB119, AT2G25800, AT5G47070, LYK4, ULP1D, AT1G56020,
AT1G72580, OBP2, AT1G80120, CYP94D2, HINT 2, LACS6, AT4G00755, GR-RBP3, AT3G50020, CYP83B1, AT2G04740, AT1G52695, AT1G55470, CcdA, AT1G54820, AT5G63940, AT4G39195, TOC64-V, COL9, HEMA3, FH8, OZS1, AT3G43444, AT1G28395, KU70,
AT5G11880, AT5G26790, AT4G07693, AT3G45275, AT1G34660, WAK3, AT4G08830, AT1G62190, AT3G29650, CLE9, AT1G61920, AT5G03440, AT5G64343, GSL1, AT1G33855, AT5G16450, AT1G51050, AT3G29077, AT3G46384, scpl3, AT4G08056, AT2G16575, AT4G07890, XTH9, ERD2,
TRM24, SKIP2, AT3G14250, AT2G24360, AT5G28487, AT1G14070, PUB9, AT3G15740, CDKB2;1, AT4G33890, MLP28, MBP2, AT1G43120, AT3G60750, AT1G51080, CHR4, AT2G39980, AT2G02910, PAP2, AT2G31010, AT2G37480, ROPGEF11, AT5G35400, CAM1, SHW1,
LAC7, AT1G18270, AT5G02330, SCPL19, AT4G29360, AT1G36420, AT5G29056, BZIP27, AT5G01990, 4CL1, AT3G46960, AT5G52660, AT1G52211, GolS5, AT4G39753, AT3G12840, MAB1, AT2G14600, AT1G63600, PERK12, AT5G26090, AT3G26922, AT1G06200, AT3G28870, AT3G19460,
AT1G27240, AT5G11020, AT4G10480, BGAL8, AT1G50410, ROC1, GDPD3, MIR319a, ENODL20, AT3G30718, AT3G50810, AT3G10930, AT4G21890, AT5G24620, AT5G66790, AT5G56369, AT5G52890, AT3G30733, AT3G26350, AT1G49000, AT2G34800, AT1G73350, AT3G27640, AT3G55670, AT2G02061,
NF-YB2, XTH8, AT5G10680, MIR160a, AT3G28715, AT5G06930, AT5G09755, AT4G19670, HMA5, APL, AT4G07670, AT3G52260, AT5G01200, AT4G10507, RFL1, AIL7, LSU3, AT1G34844, AT2G35580, AT5G49870, AT4G17420, AT2G20620, AT5G64650, AT4G24910, AT1G64510,
AT2G01275, AT1G19715, AT1G35600, AT1G06650, RCAR1, AT1G78265, DIR1, AT3G28420, AT5G24735, AT5G28052, GID1B, AT5G45275, VLN3, AT1G61360, AT5G21030, ELF8, TGA6, LEP, PDIL1-5, AHP3, NUDT3, LCR42, AT3G29430, AT4G04375, AT4G28430,
AT5G44568, AT5G42146, AT3G49115, AT4G19730, XTH30, CRR2, AT3G06125, AT2G39670, AT2G44430, AT3G31960, AT1G33260, MSP2, AT5G03660, AT1G64610, AT3G13020, PLC9, MEF20, ZAT11, RPL5B, AT3G21710, AT2G18323, AT3G59926, AGF2, CYP71B6, AT5G41620,
mMDH1, AT3G07720, AT2G27228, HA11, AT2G26790, AT4G36520, AT1G49850, OZF2, ddf2, AT5G22530, AT4G04632, AT1G19880, UGT85A7, AT4G16770, AT5G33365, AT3G57880, CIPK20, AT5G06020, AT3G03620, AT5G14970, PHOT1, AT3G24715, AT4G39020, LCR57, AT3G59620,
BS1, ERCC1, AT5G42965, AT5G35560, AT1G72180, FBP, AT1G70630, AT3G16060, AT3G28370, DEL2, AT3G44220, AT3G47800, CBF2, AT3G31320, AMY1, AT1G40470, AT5G01950, AT4G02010, AT3G21933, ZIP5, SPDS2, AT1G73580, AT2G23060, AT3G43524, AT3G41761,
AT5G37220, CHX21, AT5G23405, PR-1-LIKE, PUT4, GAE1, AT5G46150, AT2G43140, STH, AT2G20740, AT4G26710, RLP19, AT3G07090, GNA1, AT1G15130, AT3G62920, AT3G06410, HMG1, AT1G42960, AT2G37870, AT1G26620, AT1G32650, AT1G80880, SBT4.12, NF-YB3,
AT3G62960, AT1G04320, AT3G15480, UMAMIT30, Tic20-IV, AT1G22570, AT1G55475, AT2G32415, AT5G62750, AT2G40290, AT4G11230, AT3G22970, ABCC8, ABCC14, WRKY2, AT3G58420, AT5G07260, AT1G60990, APEM9, AT2G13200, AT3G13910, AT1G15290, AT3G60760, AT2G31810, AT1G79070,
AT2G40200, AT1G34400, AT1G23530, AT4G01130, AT4G25835, AT3G05540, ATL4H, AT5G35460, TCP24, CYC1BAT, AT1G59740, AT3G19500, SOB3, AT3G27030, GA3OX3, AT2G03822, AT3G45190, AT5G08480, AT5G50990, AT2G07505, AT1G22080, AT3G13030, GALT1, AT4G19239, PRS,
AT5G59055, AT3G33205, AT1G50190, MYB33, AT2G34150, B160, SDR2, AT1G52430, AT1G23700, AT4G32140, AT3G06090, ENODL4, AT5G13760, AT4G08860, AT5G22550

Transcription factor: DOF4.5 (AT4G21080)
